# DG(20:4(5Z,8Z,11Z,14Z)/18:4(6Z,9Z,12Z,15Z)/0:0)

Organism: Homo sapiens
Source: Harmonizome dataset HMDB Metabolites of Enzymes
Set type: metabolite
Association: protein-metabolite associations by manual literature curation
Measurement: association by literature curation

Genes (120):
- AGK (acylglycerol kinase)
- AKAP13 (A-kinase anchoring protein 13)
- ARAF (A-Raf proto-oncogene, serine/threonine kinase)
- ARHGAP29 (Rho GTPase activating protein 29)
- ARHGAP45 (Rho GTPase activating protein 45)
- ARHGEF2 (Rho/Rac guanine nucleotide exchange factor 2)
- ARHGEF28 (Rho guanine nucleotide exchange factor 28)
- AWAT1 (acyl-CoA wax alcohol acyltransferase 1)
- AWAT2 (acyl-CoA wax alcohol acyltransferase 2)
- BRAF (B-Raf proto-oncogene, serine/threonine kinase)
- CDC42BPA (CDC42 binding protein kinase alpha)
- CDC42BPB (CDC42 binding protein kinase beta)
- CDC42BPG (CDC42 binding protein kinase gamma)
- CDIPT (CDP-diacylglycerol--inositol 3-phosphatidyltransferase)
- CDS1 (CDP-diacylglycerol synthase 1)
- CDS2 (CDP-diacylglycerol synthase 2)
- CEL (carboxyl ester lipase)
- CHN1 (chimerin 1)
- CHN2 (chimerin 2)
- CHPT1 (choline phosphotransferase 1)
- CIT (citron rho-interacting serine/threonine kinase)
- DAGLA (diacylglycerol lipase alpha)
- DAGLB (diacylglycerol lipase beta)
- DEF8 (differentially expressed in FDCP 8 homolog)
- DGAT1 (diacylglycerol O-acyltransferase 1)
- DGAT2 (diacylglycerol O-acyltransferase 2)
- DGAT2L6 (diacylglycerol O-acyltransferase 2 like 6)
- DGKA (diacylglycerol kinase alpha)
- DGKB (diacylglycerol kinase beta)
- DGKD (diacylglycerol kinase delta)
- DGKE (diacylglycerol kinase epsilon)
- DGKG (diacylglycerol kinase gamma)
- DGKH (diacylglycerol kinase eta)
- DGKI (diacylglycerol kinase iota)
- DGKK (diacylglycerol kinase kappa)
- DGKQ (diacylglycerol kinase theta)
- DGKZ (diacylglycerol kinase zeta)
- GAL3ST1 (galactose-3-O-sulfotransferase 1)
- GMIP (GEM interacting protein)
- KSR1 (kinase suppressor of ras 1)
- KSR2 (kinase suppressor of ras 2)
- LIPC (lipase C, hepatic type)
- LIPE (lipase E, hormone sensitive type)
- LIPF (lipase F, gastric type)
- LIPG (lipase G, endothelial type)
- LPL (lipoprotein lipase)
- MOGAT1 (monoacylglycerol O-acyltransferase 1)
- MOGAT2 (monoacylglycerol O-acyltransferase 2)
- MOGAT3 (monoacylglycerol O-acyltransferase 3)
- MYO9A (myosin IXA)
- MYO9B (myosin IXB)
- PCYT1A (phosphate cytidylyltransferase 1A, choline)
- PDZD8 (PDZ domain containing 8)
- PGS1 (phosphatidylglycerophosphate synthase 1)
- PITPNM1 (phosphatidylinositol transfer protein membrane associated 1)
- PLCB1 (phospholipase C beta 1)
- PLCB2 (phospholipase C beta 2)
- PLCB3 (phospholipase C beta 3)
- PLCB4 (phospholipase C beta 4)
- PLCD1 (phospholipase C delta 1)
- PLCD3 (phospholipase C delta 3)
- PLCD4 (phospholipase C delta 4)
- PLCE1 (phospholipase C epsilon 1)
- PLCG1 (phospholipase C gamma 1)
- PLCG2 (phospholipase C gamma 2)
- PLCH1 (phospholipase C eta 1)
- PLCH2 (phospholipase C eta 2)
- PLCZ1 (phospholipase C zeta 1)
- PLEKHM1 (pleckstrin homology and RUN domain containing M1)
- PLEKHM1P1 (pleckstrin homology and RUN domain containing M1 pseudogene 1)
- PLEKHM3 (pleckstrin homology domain containing M3)
- PLPP1 (phospholipid phosphatase 1)
- PLPP2 (phospholipid phosphatase 2)
- PLPP3 (phospholipid phosphatase 3)
- PNLIP (pancreatic lipase)
- PNLIPRP1 (pancreatic lipase related protein 1)
- PNLIPRP2 (pancreatic lipase related protein 2 (gene/pseudogene))
- PNLIPRP3 (pancreatic lipase related protein 3)
- PNPLA2 (patatin like domain 2, triacylglycerol lipase)
- PNPLA3 (patatin like domain 3, 1-acylglycerol-3-phosphate O-acyltransferase)
- PNPLA4 (patatin like domain 4, phospholipase and triacylglycerol lipase)
- PRKCA (protein kinase C alpha)
- PRKCB (protein kinase C beta)
- PRKCD (protein kinase C delta)
- PRKCE (protein kinase C epsilon)
- PRKCG (protein kinase C gamma)
- PRKCH (protein kinase C eta)
- PRKCI (protein kinase C iota)
- PRKCQ (protein kinase C theta)
- PRKCZ (protein kinase C zeta)
- PRKD1 (protein kinase D1)
- PRKD2 (protein kinase D2)
- PRKD3 (protein kinase D3)
- RACGAP1 (Rac GTPase activating protein 1)
- RAF1 (Raf-1 proto-oncogene, serine/threonine kinase)
- RAPGEF2 (Rap guanine nucleotide exchange factor 2)
- RASGRP1 (RAS guanyl releasing protein 1)
- RASGRP2 (RAS guanyl releasing protein 2)
- RASGRP3 (RAS guanyl releasing protein 3)
- RASGRP4 (RAS guanyl releasing protein 4)
- RASSF1 (Ras association domain family member 1)
- RASSF5 (Ras association domain family member 5)
- ROCK1 (Rho associated coiled-coil containing protein kinase 1)
- ROCK2 (Rho associated coiled-coil containing protein kinase 2)
- SGMS1 (sphingomyelin synthase 1)
- SGMS2 (sphingomyelin synthase 2)
- SNTG1 (syntrophin gamma 1)
- STAC (SH3 and cysteine rich domain)
- STAC2 (SH3 and cysteine rich domain 2)
- STAC3 (SH3 and cysteine rich domain 3)
- TNS2 (tensin 2)
- TRPC3 (transient receptor potential cation channel subfamily C member 3)
- TRPC6 (transient receptor potential cation channel subfamily C member 6)
- TRPC7 (transient receptor potential cation channel subfamily C member 7)
- UNC13A (unc-13 homolog A)
- UNC13B (unc-13 homolog B)
- UNC13C (unc-13 homolog C)
- VAV1 (vav guanine nucleotide exchange factor 1)
- VAV2 (vav guanine nucleotide exchange factor 2)
- VAV3 (vav guanine nucleotide exchange factor 3)

Link: http://www.hmdb.ca/metabolites/HMDB07512
